Cipemastat
Homo sapiens, DSigDB

Evidence: Therapeutic Target Database

Inhibitor (7):
ADAM17, MMP1, MMP13, MMP2, MMP3, MMP8, MMP9
